sarcomatoid squamous cell skin carcinoma
Homo sapiens, Harmonizome dataset DISEASES Text-mining Gene-Disease Association Evidence Scores

Set type: disease
Association: gene-disease associations from automated text-mining of biomedical literature
Measurement: association by text-mining

Genes (7):
- FOXO4 (forkhead box O4)
- KRT5 (keratin 5)
- TP53 (tumor protein p53)
- MB (myoglobin)
- LYZ (lysozyme)
- CD68 (CD68 molecule)
- CD34 (CD34 molecule)
